absent coronal suture
Mus musculus, Mouse Genome Informatics, Mammalian Phenotype annotations of single-gene genotypes

failure to form the dense, fibrous connective tissue joint between the parietal bones and the frontal bone

Identifier: MP:0030349
Synonyms: absent frontoparietal suture
Parent terms: is a abnormal coronal suture morphology

Genes whose perturbation gives this phenotype (1):
- Gdf6 (growth differentiation factor 6): Gdf6<tm1Kng>/Gdf6<tm1Kng> PMID:12606286
